TRIB2 (tribbles pseudokinase 2)
Homo sapiens, KEA3, STRING library

Content: functional partners from STRING

Associated proteins (1271):
NUP98, SLC2A8, HNRNPCL2, B4GALNT3, DAPK3, TXK, EPHA5, ZNF365, MYL1, TTBK1, RPS6KB1, RASD2, SOX21, CXCL8, RAB2B, CCDC144A, DUSP26, RAD1, PPP5D1P, CDK5, ERAS, TPTE, RHOBTB3, TMEM92, C1QTNF4,
MAP3K21, PPM1D, ANKRD20A2P, PSMD10, MTOR, RHOD, RHOU, TRA2A, CENPV, PRKAG3, SNCAIP, ANKRD52, MYL5, LXN, LCK, ATP8B3, ATG4C, NEURL3, ZNF75A, FASN, OXSR1, ANKRD54, RAB3IP, KIDINS220, FOXO3,
EFCAB6, KCNIP4, PPM1E, PPP3CB, RAC3, RPS6KB2, CDKN3, ESPN, SMARCC1, RAC1, CCNG2, ANKRD55, ATP6V1A, ATG4A, PKN2, PRKAG2, ASB9, AXL, CRB2, CHUK, STK32A, PRRC2C, PABPC3, ARL15, TCF12,
TANC1, TUBB1, KDM7A, MCM2, PI4KB, JAG2, RALY, NRAS, TRIOBP, AKT2, EPM2A, DNAAF1, HNRNPD, CALML6, CDC42BPB, DUSP1, KLHDC2, TRIP12, EIF5A2, SLC2A10, ZNF81, GATA3, STRADA, LRGUK, TNNI3K,
PTPDC1, SRSF12, PRRC2A, D2HGDH, ACSL6, PIK3C2B, CSNK1E, HSPD1, REM1, RHOT1, TBC1D2, AATF, SAMM50, DUSP10, ATP2A2, PPP1R16B, MYL7, CARD16, SHANK1, PASK, FOS, HSF4, ABTB1, ARRDC1, LONRF2,
ZSCAN9, BARD1, CREBRF, CIB3, ATP8A2, ATP10D, CDKN2C, FOXA1, RAB12, TNS3, GIMAP7, NOTCH2NLA, ARHGAP10, RHOJ, HSFX2, PIK3CA, ANXA5, MFSD2B, YAP1, EFCAB11, SRC, WDR27, ZAP70, PRKAG1, FBXL4,
PRKAR2A, ZNF689, SLC2A3, RHEBL1, DNASE1L2, ARL8B, GUCA1A, WSB2, HIP1, LTK, RBM34, RAB11B, ANKRA2, ACSL4, CEBPE, NRARP, HCRT, RRAS2, AK4, ZNF467, TOR1B, ARF5, MADD, COQ8A, MEIS1,
TESK1, RAD9B, AK2, UBD, MYL9, KRAS, APCS, UBL4B, PRKDC, ANKRD44, RAF1, CALB1, FANK1, ULK2, GRID2IP, PRKCH, ORC2, BRAF, PLCXD1, CCDC9, JAK3, ESPL1, NME8, RASL10A, PIDD1,
DCAF4L2, PPP1R16A, NOTCH3, ANKRD42, CALML4, PIK3C3, NAP1L1, KPNB1, ABL1, HDAC11, ANKS4B, ANKRD28, RASL12, PKDCC, FBXW7, XIAP, PRC1, VAC14, BCL3, PAN3, ANK2, MAP2K5, ATP8A1, PPEF1, SLIRP,
CTDSPL, PNPLA6, SLC12A7, PP2D1, PDP1, WDR13, SRSF5, PSMA7, HCK, JAK2, LMO1, EPHA2, PARVG, ANKRD29, FOXJ3, CORO7, HDAC10, BOLL, CIB2, TSHZ3, MAPK13, MAPK8, AKT3, ANKHD1, ATG4D,
DCAF11, ATP8B1, GATA2, MST1R, HDAC8, IGF1R, RIT2, LRRC23, HUS1B, CEBPA, USH1G, EIF5AL1, PTK7, POLI, MAP2K7, DNAJC10, STK38, AKT1, S100A14, PPP2R2A, WDR38, STYXL1, ARL5A, DRC8, TTC28,
IL1RAP, ERN2, INSR, FER, GAPVD1, NTRK2, ARL1, GSTA4, HUNK, PCSK9, TRIM23, ANKRD16, GRB14, HSF2, DUSP16, CLXN, CDC25C, RERGL, FBXL19, ACSL1, PRUNE1, PSMA8, KDM2B, ENO1, KCTD12,
UIMC1, CDC25A, DUSP28, MAP3K2, MAST1, NFKB2, STK32B, CEP97, FANCI, HNRNPA2B1, MAP3K10, PPP1R27, NOTCH2, NUP37, PKMYT1, TAL1, PIK3C2A, ISCA1, SBDS, HNRNPDL, UBL4A, RABEPK, ARL4C, CSNK1D, HRAS,
USP32, ACVR1, ATP8B2, ANKRD36B, CDK4, ANK1, ANKS1A, BMPR1A, HAAO, PPP1R12B, ANKRD20A1, PHF2, MYL12B, TRIM21, P2RY1, HDAC3, PRKACB, SNX2, DUSP19, DAPK2, EGF, MRAS, ASB7, ISG15, EGR4,
YTHDF3, PLRG1, MLLT3, ANKRD26, MAPK15, LRRC56, MALRD1, A1BG-AS1, SLC2A12, TMEM80, ATP2C2, PGM2L1, ASB5, NKPD1, ANKS3, FGR, INVS, ANKRD53, HEYL, IRAK2, P2RY11, TNFSF4, RHOC, LRATD1, ZNF672,
RAB40C, EPHB4, FLT3, PPP1R12C, HDAC1, ULK1, ULK3, PIM2, CHEK2, ARL17B, PKN3, RAB2A, PDP2, OCM, LRRC46, NAP1L5, RABL2B, STYXL2, CDK18, ORC1, AURKC, EPHA7, SGK3, CABP5, H2AC25,
DUSP9, BTK, ACACB, TYK2, PPP3CC, IRAK4, TM6SF1, ARF3, FBXL17, MAPK3, DNAJA2, LUZP2, RALB, ACVRL1, DHRS3, HIP1R, PHLPP2, TXNRD1, EPHA4, RPL7A, ZNF106, ZNF507, AHI1, SGK2, EDF1,
MYH6, PPP5C, CFAP52, PDIK1L, MYH7, CDC42BPA, UTP11, DMPK, GAPDH, PRKACG, RASL11B, HDAC6, MSC, CCNE2, CSK, MAPK12, TMX3, DNAJC6, TRA2B, DUSP6, ESPNL, CABP7, PPP3CA, PPP2CB, SPO11,
CASKIN1, PRKN, PPP2R5D, CETN3, PKN1, KANK3, SLC12A9, TONSL, ANKRD63, DUSP3, CDC42BPG, ANKRD61, SMARCA5, ALDH1A2, RRM2, UBB, TMTC2, RHOBTB2, STYX, PDE4D, CHRAC1, WSB1, SH3PXD2B, H6PD, TANC2,
POLG, PACRG, YES1, KCNIP1, CALM3, MCM9, EPHB3, NUDT12, MAPK6, CTTNBP2, ASB11, PIK3CG, YWHAB, SOX13, GAS7, RIT1, GSK3B, PPP2R5C, ARF6, NFKBIA, PRKCQ, NFKBIE, PRKAR1A, PPTC7, WDR88,
MAP4K4, MMEL1, CHP1, TRIO, POLH, ANKRD22, EPHA1, ANKRD2, ROCK1, ANKRD6, ASB14, RHOH, RAP2B, BRSK1, TLX1, DIRAS2, CCNF, FBXL22, ANKK1, PRKCZ, ANKAR, TBC1D30, TYRO3, ARL10, DDHD1,
RACK1, PBX1, EFCAB7, ARF4, SGK1, FBXL9P, PRKAB1, RABL2A, CNBD2, LYPLAL1, FOXJ2, CCNP, PNPLA7, ANKEF1, ABRAXAS1, MAP2K2, RHEB, CDK13, PPM1N, FKBP11, ANKRD37, PPP2R5E, ACVR1C, CCNB3, ACVR2B,
AGPAT1, PSKH1, ANKRD1, MAP2K1, RAB14, PRKG2, GTF2A2, HCRTR1, CLASRP, BOLA2B, CIRBP, RHOT2, POU5F1, AK3, LPIN1, VSNL1, PELO, ZBTB41, ERN1, ATP11C, GUCY1A1, CISH, DICER1, RERG, ANKRD36,
ANKRD9, DAZL, ANKS1B, SCGN, ASB16, ZFAT, SNX4, CETN1, FYN, QPRT, ANKDD1A, CRB1, BIRC6, SNX1, RHOQ, CCNC, PPP2R2D, ANKRD23, BTBD9, NLRP11, ANKFY1, RHBDL3, DROSHA, MYO3A, HACE1,
PRKAB2, TNKS2, EFNA1, ARL17A, RNF20, PVALB, EIF5A, PRKCD, RARRES1, NMT1, TXNIP, CHEK1, RPTOR, YWHAE, CEP43, ATP2A3, CDK3, TNS2, FLNB, CKS2, PIK3CD, RASD1, MAP3K19, UBBP4, RAP2C,
CRP, LRRC9, HORMAD2, NFYC, ATP11B, BCL2L2, KLHDC1, FEM1B, TRIP10, HDAC9, AK7, SSH1, HDAC7, ARRDC3, DUSP13B, LYN, HNRNPA1, CEP15, RALA, ASB8, AANAT, MAP3K14, EIF2AK4, LRRIQ1, MAPK1,
SKP1, HNRNPA0, ZBTB16, GPI, CDK14, ASB6, PPP2R5A, KANK1, YWHAZ, RAD23A, BRSK2, YY1, CDKN2B, ANKRD17, MERTK, STK35, STXBP1, ANK3, ANKLE1, S100A16, LRRCC1, MXD1, CABP4, SLC2A14, YTHDF2,
CYCS, CDC42, NLK, RAB39B, BDH2, SLC25A36, EIF4B, PI4KA, AMBRA1, ARL16, DRC3, ENPP5, AK8, AMFR, DOCK4, LIMK2, INS, ARF1, CCN2, SLC7A9, PPM1F, LEF1, EPHB2, NFIL3, ARAF,
EXOC6, LAMC2, PRKAR1B, MYL11, RND3, CALML3, RRAD, FOXO1, PPP1CA, HOXA1, DUSP21, PTEN, ANKRD20A4P, USP6, PPM1K, ELP4, DUSP12, PLXDC2, EFCAB13, CDC50A, MAP3K7, MAP3K20, HUS1, CDC14B, ANKRD27,
MAP3K3, EMC1, MAPK4, SEPTIN3, ANKRD10, XRN1, RNASEL, MYL3, CALML5, UBE2E1, MTPN, FBXO39, ZNF521, FEM1C, ACACA, TPTE2, PIK3CB, EIF2AK1, PPM1G, MYL6B, SAMD14, WDR5, DDX1, SCARF2, ARL5B,
CABP2, INSRR, SRMS, MLXIPL, KANK4, SLC12A5, FBXL14, OSR1, B4GALNT4, KCNIP2, HSPA6, DNAL1, OCM2, HIC1, RELA, RAP1B, GATA1, HDAC5, DYRK2, AIF1L, GMPS, PRKAR2B, FBXL3, ACVR1B, HOXA9,
CAB39L, SH3PXD2A, CCNA1, DUSP15, DDIT3, ASB13, ARHGAP26, HSFX1, KLHDC9, PDPK1, REM2, CADM3, CALM2, SOX8, STK40, ARRDC5, RHOF, RRM2B, PPP1CB, ARL4A, YWHAQ, MID1IP1, WEE1, FRK, NAP1L4,
RBM3, PPP1CC, KSR1, RHOA, UBQLN4, CALN1, CHKB, CAT, MOS, FKBP2, DNASE1, LRRC43, SSH3, PPP3R2, CABP1, PPP1R7, TRPA1, TESC, TMEM74B, CETN2, SOX4, ANKDD1B, EFEMP2, STRADB, SOX6,
GPD1, PPP2CA, FBXL7, MET, ANKRD30BL, BMPR1B, PPP4C, ARFGAP3, PPP6C, OASL, AGO4, LRRIQ3, MAPK11, HDAC4, ANKMY2, ITK, RAB11A, MCM6, LRRK1, TRIB1, HPCAL4, ACVR2A, CDKN2A, MLKL, PPEF2,
DIRAS3, PPP3R1, FBXO42, IRAK1, ANKRD49, SCD, CCNA2, PLEK, AUP1, OPHN1, FAM43A, CALM1, KCTD21, FSHR, HNRNPAB, DUSP18, BCCIP, DET1, DIRC3, MYL12A, MYL10, PRKG1, TBK1, MYO6, NFKBIB,
CCNG1, PAAF1, HNRNPC, SURF6, WBP11, ASB15, PRIM1, SEPTIN12, IGFBP7, FEM1A, RCVRN, ATP10B, STXBP3, MAP3K9, JARID2, WDR59, SLC2A6, DUSP14, ROCK2, ZFHX4, RHOBTB1, FES, NTRK1, KCNIP3, DNAAF11,
PIP5K1B, SYK, SNX30, RPL31, ANKRD30B, FBXL16, PPP2R2C, GFI1, EFCAB9, WDR49, PPP2R2B, RABGEF1, ATR, RASL11A, TAB1, ARHGAP42, POLQ, MXRA7, EFEMP1, ASB18, THNSL2, ANKRD7, TNNC2, STK32C, BCAS3,
TAOK3, ADCK2, IKBKB, PPM1B, STK38L, DUSP7, GNB4, FLCN, NEURL1B, SGPP2, COP1, SPATA21, NAP1L2, PPM1L, ANKS6, PDZRN4, POTEF, RAD23B, SEPTIN9, TNF, RAP1A, XRCC6, STEAP1B, PRP4K, BMPR2,
PSKH2, CCND2, EPHA8, PLCG1, SOX5, RIPK3, WEE2, PPP1R12A, TCF4, DUSP4, GABPB1, NFKBIZ, RAB4B, ZNF572, ANKRD46, CDK1, THAP3, MYL2, MYC, RAI14, DTX3, CIT, WDR45B, DNAJC27, IL10,
RASL10B, FBXL6, CUL1, BLK, RNF40, NCALD, TM6SF2, DUSP22, GAK, WDR5B, TEC, CA2, CITED4, ANKRD39, EPHA3, YTHDF1, RHOG, CDK8, FOXA2, HCRTR2, MRPL44, MAP3K1, EXOC7, TGFBR2, RND2,
CDC25B, RFLNA, MYO3B, NBAS, ANKRD36C, GABPB2, SRPK3, AK9, DUSP23, ADAT2, ASB12, TNS4, ARL9, ATP10A, RRAS, HNRNPA3, SOX10, STK39, ACSL5, ANKRD50, RAP2A, MUSK, EPHB1, NCS1, RND1,
NPR1, KCTD7, MIB2, FBXL13, ANKRD65, RAB3IL1, FBXL12, KSR2, CCNJ, ANKRD18B, NCOR2, PTPRR, TGFBR1, ARRDC2, ANKRD18A, EIF4H, ARL11, HELQ, CDK6, AIF1, STXBP2, JAG1, SLC2A13, FAU, PRKX,
PRKCI, SLF1, CSNK1A1L, CAMKK1, PTK6, WNK2, ASB10, SSH2, CDK2, DUSP29, PIK3C2G, KLHDC10, TLK1, CIB1, CEBPB, ANKRD35, MIB1, MAPK7, ATP11A, WDR90, ABL2, TNNC1, DUSP8, WDR45, ASB1,
ANKRD62, KDM2A, EPHA6, HPCAL1, WDR31, TK2, TUBB6, SMURF2, TESK2, MATK, EFCAB3, SMG1, ROS1, JUN, CDC14A, AMN1, ATG4B, ELMOD1, CPLANE2, PHF8, GUCA1B, MYL6, IMP4, NASP, ARL4D,
PRKACA, ARL3, IQSEC1, CAB39, ANKRD20A3P, KANK2, NFKBID, RAB25, CCNI, PRKCE, LPP, BOLA2, PHLDA1, RAB4A, RALYL, EPHB6, CDK12, PPP2R5B, SFN, BRWD3, TNS1, CCNO, IRAK3, ZFPM1, LIMK1,
AURKB, CDK17, YWHAH, FBXL15, MAPK14, UACA, CCNI2, AMHR2, GUCA1C, TNKS, DNAJA1, PPM1A, ATP8B4, ANKRD66, EPHA10, GPD1L, TLK2, ASZ1, ASB2, MAP2K4, LEP, AMPD3, ALK, DUSP2, ROR2,
ACSL3, DYNC1I1, ARL8A, CAMKK2, NAP1L6P, KIAA1217, NXPH4, COQ8B, NTRK3, TNFSF10, NFKB1, RAB42, CHP2, IKBKE, SOD2, PITX1, SRPK2, GEM, EIF4EBP2, PLOD2, RASGRF1, PABPC1, RHOB, CDK15, ARL14,
SNX8, CALB2, NOTCH1, GSK3A, ARL13B, HNRNPCL1, YWHAG, GPN2, ETV5, LRRK2, CCNB2, TCF3, RIBC2, DSTYK, LRRC49, RIPK4, JDP2, RAC2, ARL6, HSF1, BMX, HPCA, KIF23, BTRC, ASB4,
NAP1L3, ORC6, ARRDC4, ANKRD30A, RFXANK, ZNF423, EXOC6B, CCNB1, JAK1, RHOV, PBK, MESD, LRRC61, CNTRL, ZFTRAF1, ROR1, ATP2A1, SOX2, ARL5C, TRNAU1AP, ILKAP, ATF4, MAMDC4, CDKN2D, EIF4A3,
RAB39A, TBC1D2B, HDAC2, ZCRB1, HNRNPA1L2, RAD17, ATP2C1, SHANK2, CCNE1, DIRAS1, TRRAP, CDK16, CASKIN2, ANKRD60, MPHOSPH8, LYL1, ADGRL2, CIB4, DUSP5, RIPK2, RAD9A, MAP3K11, ILK, SRPK1, SDHC,
ZFAND4, CCNJL, EFL1, UBC, CTNNB1, ABI3BP, WNK1, SMURF1, SNX7, IGSF3, DNAJA4, MYL4, ANKRD24, RIPK1, GRTP1, TEN1-CDK3, SRSF10, PTPRE, ASB3, FOXA3, CEBPD
